Gene list: INTS6-AS1
Species: Homo sapiens
Database: Enrichr library lncHUB lncRNA Co-Expression
Set type: genes whose expression correlates most with the named gene across public RNA-seq samples
Resource: https://amp.pharm.mssm.edu/lnchub/

Genes (100):
CLK4 TRIM52 LUC7L ZNF337 SEC31B CCDC66 TTC14 LUC7L3 ZSCAN30 NPIPB3 NKTR PAXBP1 NPIPB9 C20orf203 ZNF789 RNPC3 ZNF660 LY6G5B TRMT13 MDM4 SMIM8 NPIPA2 CLK1 C6orf163 OGT
TTC32 HEMK1 SUGP2 SCAI PNISR N4BP2L2 NPIPB8 RGL4 NPIPB13 METTL3 PAN3 CENATAC ZNF529 TRIM13 NPIPB6 ZNF141 L3MBTL1 RAD52 NPIPB11 FAM228B PPP1R3E DNHD1 CLHC1 LRRC37B NOXRED1
POLG2 RBM26 ZNF546 AGAP5 TIGD1 PDE6C NPIPB5 ZNF333 UPF3A TRMT10B NPIPB12 DMTF1 FAM229A AGAP6 ZNF493 DDX17 ZNF439 ARGLU1 ZMAT1 PGBD4 ORMDL1 SRSF11 WDR27 RFXAP PLA2G6
ZNF345 CATSPER2 TTLL3 LRRC37A2 KLHDC1 TSSK3 ZRANB2 RSRP1 NPIPB2 C3orf62 LRRC37A CARF LENG8 C2orf92 CCDC14 NPIPB7 NPIPB4 MTRF1 ARL17B HMBOX1 ZNF169 RBM5 DUSP28 AGAP4 LRRC37A3
